# leucine-tRNA ligase activity (GO:0004823)

Organism: Mus musculus
Source: miEAA, GO Annotations indirect mature

microRNAs (27):
- mmu-miR-875-3p
- mmu-miR-1198-3p
- mmu-miR-125a-5p
- mmu-miR-339-5p
- mmu-miR-3098-3p
- mmu-miR-125b-5p
- mmu-miR-874-3p
- mmu-miR-3061-5p
- mmu-miR-540-3p
- mmu-miR-351-5p
- mmu-miR-350-3p
- mmu-miR-199a-3p
- mmu-miR-3059-5p
- mmu-miR-883b-5p
- mmu-miR-22-3p
- mmu-miR-208a-5p
- mmu-miR-490-3p
- mmu-miR-188-5p
- mmu-miR-5106
- mmu-miR-199b-3p
- mmu-miR-694
- mmu-miR-1904
- mmu-miR-1951
- mmu-miR-3105-3p
- mmu-miR-670-5p
- mmu-miR-370-3p
- mmu-miR-697
